Organism: Canis lupus familiaris
Source: Gene Ontology annotations
Aspect: biological process
Evidence codes: IBA biological aspect of ancestor; IEA electronic annotation

Genes annotated directly (4):
- CER1 (cerberus 1, DAN family BMP antagonist): involved in, IBA
- DAND5 (DAN domain BMP antagonist family member 5): involved in, IBA
- EDN1 (endothelin 1): involved in, IEA
- PLA2G10 (phospholipase A2 group X): involved in, IEA

GO term: signal transduction involved in regulation of gene expression
Any process that modulates the frequency, rate or extent of gene expression as a consequence of a process in which a signal is released and/or conveyed from one location to another.
Identifier: GO:0023019
Parent terms: is a signal transduction; part of regulation of gene expression
